Set: histidine catabolic process (GO:0006548)
Species: Danio rerio
Database: FishEnrichr library GO Biological Process GeneRIF Predicted zscore
Set type: genes predicted for the term from their co-expression with genes already linked to it

Genes (68):
akt2, alcamb, arrb2b, cad, cbl, ccm2, cct2, ctnnb2, cxcr4b, dctn2, ddx46, e2f1, eif3ha, fbxw7, galr1a, gars1, gbp4, gja4, gnb5b, grk5, gsk3ab, gspt1l, hcfc1b, heatr1, hoxb4a,
iars1, itpr3, jak2a, kif5ba, lama1, lamb1a, mif, mitfa, ncam1a, ndufaf7, nfkb1, nolc1, oprm1, paics, pik3c2b, plcg1, pmela, ppfia1, ppm1e, prpf8, prps1a, pxna, rab5c, rad21a, rpl3,
rpl5a, runx1, sars1, sec23a, six3a, slc24a5, slc45a2, smarcc1a, smn1, snx5, sox5, spi1b, tars1, tbcd, tmem234, vhl, wasb, ybx1
